# PMC6102276-41420 2018 91 MOESM3 ESM.xlsx-UP Gene-Gene

Organism: Homo sapiens
Source: Enrichr library Rummagene signatures
Set type: gene sets mined from supplementary tables of open-access papers
Resource: https://rummagene.com/

Labelled up (1542):
AASS, ABCB7, ABHD17B, ABHD17C, ABLIM1, ABTB3, ACACA, ACAD8, ACADM, ACAT2, ACBD7, ACOT13, ACSM3, ACTA1, ACTN3, ACVR1B, ADAMTS19, ADAMTS4, ADCY1, ADD3, ADGRG2, ADGRG5, ADGRL1, ADGRV1, ADNP,
ADNP2, ADSS1, AEBP2, AEN, AFMID, AGTPBP1, AHCTF1, AHCYL2, AHSP, AIF1L, AKAP1, AKAP17A, AKAP17BP, AKAP7, AKIRIN1, ALDH1B1, ALDH3A2, ALDH4A1, ALDH6A1, ALDH7A1, ALDOC, ALG6, ALG8, ALOX15B, ALPL,
AMD1, AMOT, AMT, ANAPC1, ANGEL2, ANK3, ANKLE1, ANKRD10, ANKRD35, ANKRD46, ANKS1A, ANO1, ANXA3, AP1M2, APEH, APEX1, APOC1, APOE, APOO, APTX, ARAP3, ARFGEF1, ARG2, ARGLU1, ARHGAP19,
ARHGAP33, ARHGAP42, ARHGEF16, ARID1A, ARID2, ARID3A, ARID3B, ARL2, ARL5A, ARL5B, ARL6IP1, ARL6IP6, ARMCX1, ARMCX5, ARMCX5-GPRASP2, AS3MT, ASGR1, ASTN1, ASTN2, ATG4C, ATIC, ATP1A2, ATP1B1, ATP1B2, ATPAF1,
AURKA, AUTS2, B3GNT2, B4GALT5, BAIAP2L1, BAIAP2L2, BAZ2B, BCCIP, BCKDHA, BCKDHB, BCL11A, BCL2L12, BCL6B, BCL9, BCOR, BEND3, BEND4, BEX1, BEX2, BEX4, BLM, BMP2, BMP7, BMPR1A, BNC2,
BNIPL, BOD1, BOD1L2, BPHL, BRD7, BRIX1, BSCL2, BST2, BTBD17, BTBD3, BUB1, BUB1B, BUB3, C1QBP, C2CD5, CA14, CA2, CACHD1, CACNA2D2, CADM2, CADPS2, CALCA, CAMKV, CAND1, CAPN6,
CAPRIN1, CARD11, CARHSP1, CARMIL1, CASK, CASP3, CASP6, CBR4, CBS, CBX2, CCAR2, CCDC112, CCDC117, CCDC136, CCDC138, CCDC152, CCDC88C, CCKBR, CCNA2, CCNB1, CCNB1IP1, CCNB2, CCNC, CCNF, CCNG1,
CD19, CD1D, CD200, CD24, CD2AP, CD74, CDC14B, CDC14C, CDC20, CDC25A, CDC25C, CDC50B, CDC7, CDCA5, CDCA7, CDH1, CDH3, CDK5R1, CDO1, CDS1, CDT1, CEBPZ, CELSR2, CELSR3, CENPA,
CENPF, CENPH, CENPU, CENPV, CEP70, CEP72, CFDP1, CGN, CGNL1, CHCHD4, CHD1L, CHD7, CHEK1, CHEK2, CHGA, CHMP2B, CHN1, CHORDC1, CHST4, CHST7, CHST9, CIAO2A, CIB2, CIPC, CKAP2,
CKMT1A, CKMT1B, CKS1B, CKS2, CLCNKA, CLCNKB, CLDN1, CLDN10, CLDN11, CLDN12, CLDN14, CLDN3, CLDN6, CLDN7, CLDND2, CLIC6, CLPX, CLTRN, CLYBL, CMAS, CMTM4, CMTM8, CNBP, CNDP2, CNFN,
CNMD, CNOT1, CNTN1, CNTNAP2, COBL, COCH, COL4A6, COL9A1, COMMD10, COMT, COPG2, COQ2, COQ3, CORO2A, COX7C, CPM, CPSF4, CPSF6, CPT2, CPVL, CR2, CRABP1, CRACD, CRACR2B, CRB3,
CRBN, CRKL, CRLF3, CRMP1, CRYM, CSTF3, CTCFL, CTNNBIP1, CTPS2, CTSC, CTSH, CTSL, CTSV, CTXN1, CUX2, CUZD1, CWC27, CWF19L2, CXADR, CXCL5, CXCL6, CYB5A, CYB5R2, CYFIP2, CYP26A1,
CYP2S1, CYP4X1, CYP51A1, CYRIB, CYYR1, DAPK1, DARS1, DBNDD1, DCAF7, DCLK1, DCP2, DDIT4L, DDR1, DDX18, DDX21, DDX25, DDX28, DDX3X, DDX55, DENND11, DEPDC1B, DESI2, DGKB, DHCR24, DHCR7,
DHDH, DHRS11, DHTKD1, DHX15, DHX36, DIAPH2, DIPK1B, DIS3L, DKC1, DLGAP5, DLK1, DLL1, DLL3, DMKN, DNA2, DNAJB6, DNALI1, DNMT3B, DOCK2, DPEP3, DPH2, DPH3, DPH3P1, DPH5, DPH6,
DPPA4, DPY30, DPYSL3, DSC2, DSCC1, DTNA, DUSP16, DUSP6, E2F5, EAF1, EARS2, EBPL, ECHDC3, EDNRB, EEF1A2, EEF1E1, EEIG2, EFHC2, EFHD1, EFNA1, EFNA4, EFNB3, EGLN3, EHD4, EIF1B,
EIF2S3, EIF2S3B, EIF4B, EIF4E, EIF4E3, EIF4EBP2, EIF5A, EIF5AL1, ELAPOR2, ELMO1, ELOVL4, ELOVL6, ENOPH1, ENPP1, ENPP5, EPCAM, EPHA1, EPHA4, EPHB1, EPHX3, ERBB3, ERCC6L, ERICH1, ERMP1, ESCO1,
ESD, ESPN, ESRP1, EWSR1, EXOC2, EXOSC3, EXOSC7, EXOSC8, EZR, F11R, F2RL1, FAM117B, FAM133A, FAM133B, FAM135A, FAM162A, FAM162B, FAM174B, FAM184A, FAM234B, FANCD2, FANCG, FANCL, FASN, FAT3,
FBL, FBXO11, FBXO2, FBXO21, FBXO28, FBXO30, FBXO45, FBXO46, FBXO5, FBXW7, FDFT1, FERMT1, FGF11, FGF13, FGFBP3, FGFR4, FHDC1, FIG4, FILIP1, FKBP1B, FKBP3, FKBP4, FLVCR1, FLVCR2, FNBP1L,
FOXA3, FOXO1, FRAS1, FRAT2, FREM2, FRZB, FUBP1, FXR1, FXYD6, FXYD6P3, FZD3, G2E3, G3BP2, GABRA5, GABRB3, GADD45G, GAL, GAL3ST3, GAR1, GARIN5A, GART, GATB, GATM, GCA, GCH1,
GCHFR, GCLC, GCNT2, GCSH, GDF3, GFPT2, GGA2, GLB1L3, GLDC, GLIPR1L1, GLMN, GMNN, GNG4, GNG7, GNL3, GNPDA1, GOLIM4, GOLPH3L, GPC2, GPC3, GPC4, GPM6B, GPR160, GPR19, GPRASP2,
GPRC5C, GPRIN2, GPX3, GRAMD1A, GRB7, GRHL2, GRM3, GRM8, GRPR, GRTP1, GSPT2, GSR, GSTO2, GSTT1, GTF2E1, GTF3C2, GTF3C3, GTPBP6, GUCA1A, GUCA1ANB-GUCA1A, H2BC5, H3-3A, H3-5, HACL1, HADH,
HAS3, HDAC2, HDDC2, HDGFL3, HDHD2, HDHD5, HEATR1, HELLS, HEPH, HERC2, HES6, HESX1, HEY2, HIBCH, HIC2, HJURP, HK2, HLA-DOA, HLA-DRA, HLA-DRB1, HLA-DRB3, HLA-DRB4, HLA-DRB5, HMGA1, HMGB1,
HMGB2, HMGB3, HMGCR, HMGCS1, HMGN1, HMGN5, HMMR, HMX2, HNRNPA0, HNRNPAB, HNRNPC, HNRNPCL1, HNRNPCL2, HNRNPCL4, HNRNPD, HNRNPH1, HNRNPH3, HNRNPLL, HNRNPU, HOMER1, HOMER2, HOOK1, HPS3, HRC, HS6ST2,
HSD11B2, HSD17B12, HSD17B4, HSPA1B, HSPA2, HSPA4, HSPE1, HTATIP2, HTR3A, HYLS1, IAH1, ICA1, ICE2, IDH1, IDO1, IFITM1, IFITM3, IFNLR1, IFT74, IGDCC3, IGF2BP2, IGF2BP3, IGFBP2, IGSF1, IGSF21,
IGSF3, IGSF5, ILF3, IMP3, IMPA1, IMPA2, ING1, INO80D, INSIG1, INTS2, INTS8, IPO11, IQGAP2, IRS1, IRX2, ISCA1, ISCA2, ISOC1, ISYNA1, ITGA6, ITLN1, ITLN2, ITM2A, JADE1, JADE3,
JAKMIP2, JARID2, JMJD1C, JPH1, JPH4, JUP, KAT7, KBTBD11, KBTBD7, KBTBD8, KCND2, KCNG3, KCNJ2, KCNK1, KCNK12, KCNMB4, KCNN2, KCNQ2, KCNS1, KCNS3, KCTD14, KCTD8, KDM1A, KDM2B, KDM3A,
KDM3B, KDM5B, KDM6A, KDR, KHDRBS1, KHDRBS3, KHSRP, KIF11, KIF18A, KIF1A, KIF1B, KIF20B, KIF21A, KIF22, KIF2C, KIF5C, KIT, KIZ, KLHDC9, KLHL13, KLHL3, KLHL4, KLHL7, KMT5B, KPNA2,
KRAS, KRT19, KRTCAP3, KYAT3, L1TD1, L2HGDH, L3MBTL3, LAD1, LAMA1, LAMC3, LAPTM4B, LARGE1, LARP1B, LARS2, LAS1L, LBR, LCK, LCMT1, LDB2, LDHB, LDLR, LEFTY1, LEFTY2, LFNG, LGALSL,
LHPP, LIG3, LIN28A, LIN28B, LINGO1, LIPG, LMO3, LMTK3, LNX2, LONRF1, LPAR2, LPAR4, LRAT, LRATD2, LRBA, LRCH2, LRIG1, LRIG2, LRP8, LRPPRC, LRRC1, LRRC47, LRRN1, LRRN2, LRRTM4,
LSM2, LSM3, LSM4, LSM5, LSM6, LTA4H, LTV1, LYAR, LYN, MACROH2A2, MAD2L1, MAD2L2, MAF, MAFB, MAGEE1, MAL2, MAMDC2, MAOA, MAP3K4, MAP4K1, MAP7, MAPK13, MAPK6, MAPKAPK3, MAPKAPK5,
MARCHF7, MARCKSL1, MARS2, MARVELD2, MARVELD3, MATK, MBD2, MBP, MCM3, MDC1, MDH1, MDK, ME2, MED14, MED28, MED30, MED4, MEGF10, MELK, MERTK, METAP1, METTL21A, METTL5, MEX3C, MGAT4C,
MGMT, MGST1, MID1IP1, MIX23, MLF1, MLLT10, MMD, MMP23B, MMP25, MND1, MOB3B, MOB4, MOCOS, MRPL11, MRPL16, MRPL39, MRPL42, MRPL50, MRPS26, MRPS27, MRPS30, MRPS31, MRPS6, MRPS9, MRS2,
MSANTD3-TMEFF1, MSH2, MSH6, MSI2, MSMO1, MT1X, MT2A, MTA3, MTAP, MTARC1, MTF2, MTFP1, MTMR12, MTMR14, MTMR7, MTREX, MUTYH, MYB, MYCN, MYLIP, MYO10, MYO5C, MYOZ1, MYOZ3, NAA15,
NAA16, NAE1, NAMPT, NANOG, NANOGP1, NANOGP8, NAP1L3, NAPRT, NARS2, NASP, NAT10, NBEA, NBEAL2, NCK2, NDC1, NDN, NDRG4, NEBL, NECAB1, NEFM, NEK2, NELL2, NEMP1, NEO1, NES,
NET1, NFE2L3, NFX1, NFXL1, NICN1, NIF3L1, NINL, NIPSNAP1, NKD2, NLGN4X, NLGN4Y, NLK, NLRP2, NLRP7, NMRK2, NMU, NOAZFP, NOL11, NOP53, NOP58, NOS3, NOTCH1, NOVA1, NPC2, NPFFR2,
NPTX1, NPTX2, NPW, NPY5R, NRROS, NRXN2, NSDHL, NSG1, NSMCE4A, NSUN7, NT5DC1, NTAQ1, NTS, NUCLEOLIN, NUDCD2, NUDT10, NUDT11, NUDT15, NUDT21, NUDT7, NUP107, NUP133, NUP153, NUP160, NUP205,
NUP35, NUP37, NUP54, NUP62CL, NUP88, NUSAP1, NYNRIN, OCIAD2, ODAD3, OIP5, OLFM1, ORC2, OSBPL10, OTUD6B, OTX2, OVOL2, P3H2, PABPN1, PACSIN1, PAFAH1B3, PAICS, PAIP1, PAK1, PALD1, PAN3,
PANK1, PAPSS1, PAQR8, PARD6A, PARD6G, PARP1, PAXIP1, PBX1, PBX3, PCCA, PCCB, PCDH20, PCED1B, PCMTD2, PCNX2, PDCD2, PDCD2L, PDCL3, PDE3B, PDE9A, PDK3, PDPN, PECR, PELI1, PELI2,
PERP, PEX7, PFAS, PFKFB3, PFKFB4, PFKM, PGBD5, PHACTR4, PHC1, PHF14, PHF21B, PHF3, PHF5A, PHIP, PHLDA1, PHOSPHO2, PIAS2, PIGN, PIK3C2A, PIM2, PIMREG, PIP4P2, PIR, PITPNC1, PKIA,
PKIB, PLA2G10, PLA2G3, PLA2G4C, PLA2G7, PLAAT1, PLAAT3, PLAGL2, PLCG2, PLCH1, PLCXD1, PLEKHA5, PLEKHG3, PLEKHH1, PLK1, PLK4, PLP1, PLPP6, PLPPR1, PLS1, PMAIP1, PMEL, PMPCB, PNCK, PNISR,
PNMA3, PNMA8A, PNO1, PNRC2, POC1A, PODXL, POLA1, POLE2, POLQ, POLR1D, POLR3E, POLR3G, POU3F1, POU5F1, POU5F1B, PPAT, PPID, PPIL1, PPM1B, PPM1E, PPM1H, PPP1CB, PPP1CC, PPP2R2B, PPP2R2C,
PPT1, PRAG1, PRIM1, PRIM2, PRKCB, PRKCI, PRKCQ, PRKCZ, PRMT3, PRMT6, PROM1, PRORP, PRPS1, PRPSAP2, PRSS16, PRSS8, PSIP1, PSPC1, PSRC1, PTBP2, PTBP3, PTGES3, PTGFRN, PTH2, PTMA,
PTPN4, PTPRD, PTPRF, PTPRG, PTPRZ1, PTTG1, PTTG2, PTTG3P, PUM1, PUM3, PUS1, PUS7, PUS7L, PXYLP1, PYM1, QPRT, QRICH1, QTRT2, RAB11FIP1, RAB17, RAB25, RAB38, RAB3C, RAB3IP, RAB5A,
RAC2, RAD51AP1, RALGPS1, RAP1GAP, RAP1GAP2, RAPGEF5, RARRES2, RASIP1, RASL11B, RBBP4, RBBP7, RBM12, RBM14, RBM14-RBM4, RBM15, RBM17, RBM26, RBM3, RBM47, RBMX, RBPMS, RBPMS2, RCAN2, RCBTB1, RCBTB2,
RCC2, RCHY1, RCN2, RCOR2, REC8, RFC4, RFFL, RFWD3, RFX7, RGMA, RGS16, RGS17, RGS2, RHBDL3, RHOU, RHPN2, RHPN2P1, RIDA, RIMKLA, RIMS3, RIPOR2, RMI1, RNASET2, RND2, RNF130,
RNF144A, RNF38, RNF44, RNFT2, RNMT, RNPS1, RPA3, RPAP3, RPIA, RPL13A, RPL14, RPL15, RPL34, RPL39, RPL39L, RPRD1A, RPRM, RPS17, RPS24, RPS29, RPS6KA1, RRS1, RSBN1, RSRC2, RTKN,
RTN1, RTN4R, RUMY1, RUMY2, RUMY3, RUMY4, SAAL1, SACK1D, SACK1H, SACM1L, SAFB, SALL1, SALL2, SALL3, SALL4, SAP130, SARS2, SAT1, SBK1, SC5D, SCAP, SCD, SCG3, SCG5, SCLY,
SCNN1A, SDHAF3, SDHC, SEC14L5, SEC61A2, SECISBP2, SELENOP, SELENOV, SEMA4B, SEMA4D, SEMA6A, SEMA6B, SEPHS1, SERBP1, SERPINB1, SESN1, SET, SETMAR, SETSIP, SEZ6L2, SFPQ, SFRP1, SFRP2, SGSM1, SH2D3C,
SH2D5, SH3BGRL2, SH3GL2, SH3GL3, SHMT1, SHPK, SHROOM3, SHTN1, SIAH1, SIN3A, SINHCAF, SIRT1, SIRT5, SKP2, SLAIN1, SLC11A2, SLC16A10, SLC16A14, SLC16A9, SLC25A13, SLC25A15, SLC25A4, SLC27A2, SLC29A1, SLC29A2,
SLC2A1, SLC2A14, SLC2A3, SLC2A8, SLC33A2, SLC35B4, SLC35E3, SLC35F1, SLC35F2, SLC37A1, SLC37A4, SLC38A4, SLC38A9, SLC39A10, SLC44A1, SLC5A6, SLC7A3, SLC7A8, SLC8A2, SLITRK4, SLTM, SMARCA4, SMARCA5, SMARCAD1, SMARCC1,
SMARCD1, SMC6, SMPDL3B, SNCA, SNN, SNRNP40, SNRNP48, SNRPA1, SNRPD1, SNRPF, SNRPN, SNURF, SNX10, SOCS2, SORBS1, SORD, SOX11, SOX13, SOX2, SOX21, SOX3, SOX4, SOX8, SP4, SP8,
SPAST, SPC25, SPECC1, SPHK2, SPINT2, SPON1, SPRY1, SPRY2, SPRY4, SQLE, SRBD1, SRPK1, SRSF1, SRSF2, SRSF3, SRSF7, SS18, SS18L2, SSB, SSBP2, SSBP3, ST3GAL6, ST6GAL1, ST6GALNAC3, STAG2,
STAU2, STC1, STK26, STMN1, STMN2, STOML2, STOX1, STOX2, STRADB, STRBP, STX3, SUGP2, SUMO1, SUMO2, SUPT20H, SUSD2, SUV39H1, SVBP, SYT13, SYT4, TAC3, TACC2, TACC3, TADA1, TAF4,
TAF4B, TAF5, TAF8, TAF9B, TAGLN3, TBC1D16, TBC1D4, TBPL1, TC2N, TCEAL7, TCERG1, TCF12, TCF7L1, TDG, TEAD2, TENT5B, TERF1, TESK2, TET1, TEX10, TFAM, TFAP4, TFB2M, TFF3, TGIF1,
TGIF2, TGS1, THAP1, THBS4, TIMCC, TIMM8A, TJP2, TJP3, TKT, TLCD1, TLE1, TMA7, TMA7B, TMC6, TMEFF1, TMEM108, TMEM125, TMEM132B, TMEM135, TMEM145, TMEM158, TMEM177, TMEM178A, TMEM216, TMEM64,
TMEM70, TMEM97, TMEM98, TMPO, TMPRSS2, TMSB15A, TMTC4, TNFRSF21, TOM1L1, TOMM20, TOMM22, TOMM6, TOP1MT, TOP2A, TOP2B, TOPORS, TOX3, TP53BP2, TPD52, TPM3, TPP2, TRAPPC6A, TRERF1, TRIB1, TRIL,
TRIM24, TRIM33, TRIM36, TRIM71, TRIM9, TRIML2, TRMT10C, TRMT11, TSC22D1, TSPAN12, TSPAN13, TSPAN33, TSPAN6, TSPAN7, TSPYL5, TSTD1, TTC9, TTF2, TTK, TTYH1, TUBA4A, TUBB2B, TXNDC12, TXNDC16, UBE2C,
UBE2D3, UBE2E1, UBE2E3, UBE2G1, UBE3D, UBP1, UBR5, UCP2, UGP2, UGT3A1, UGT3A2, UGT8, UNC5A, UNG, UPF3A, UPF3B, UPK1A, UPRT, USP28, USP44, USP6NL, USP9X, UST, UTP18, UTP3,
VAMP8, VANGL2, VASH2, VAT1L, VAV3, VBP1, VGF, VPS37D, VRK1, VSNL1, WASF3, WBP11, WDR12, WDR54, WDR72, WDR74, WDR86, WEE1, WFDC2, WSCD1, WWP1, XPO1, XPO4, XPO5, XPR1,
XRCC5, YBX2, YEATS4, YTHDC1, YTHDF2, YWHAE, ZBED4, ZBED5, ZBTB24, ZBTB3, ZBTB39, ZBTB44, ZBTB46, ZC3H12B, ZDHHC19, ZDHHC22, ZDHHC23, ZFAND6, ZFP42, ZIC2, ZIC3, ZIK1, ZMYM2, ZMYM3, ZMYM4,
ZNF136, ZNF143, ZNF207, ZNF217, ZNF219, ZNF22, ZNF239, ZNF260, ZNF267, ZNF280C, ZNF296, ZNF329, ZNF333, ZNF334, ZNF35, ZNF398, ZNF423, ZNF462, ZNF493, ZNF518A, ZNF532, ZNF557, ZNF558, ZNF600, ZNF608,
ZNF644, ZNF689, ZNF697, ZNF711, ZNF770, ZNF836, ZNF841, ZNF878, ZNF880, ZNHIT3, ZNRF3, ZSCAN10, ZSCAN18, ZSCAN2, ZSWIM4, ZSWIM5, ZSWIM7

Study: PMC6102276
